Organism: Mus musculus
Source: Gene Ontology annotations
Aspect: biological process
Evidence codes: IDA direct assay

Genes annotated directly (1):
- Mir875 (microRNA 875): involved in, IDA PMID:32188878

GO term: positive regulation of dentin-containing tooth bud formation by mesenchymal-epithelial signaling
Any process that initiates the formation of a tooth bud by the secretion of a signal from a mesenchymal cell and its reception and subsequent change in the identity of an epithelial cell of the tooth bud.
Identifier: GO:0060640
Synonyms: positive regulation of dentine-containing tooth bud formation by mesenchymal-epithelial signalling
Parent terms: is a positive regulation of odontogenesis of dentin-containing tooth; is a mesenchymal-epithelial cell signaling
